Organism: Homo sapiens
Source: Harmonizome dataset HMDB Metabolites of Enzymes
Set type: metabolite
Association: protein-metabolite associations by manual literature curation
Measurement: association by literature curation

Genes (26):
- PLIN4 (perilipin 4)
- MTTP (microsomal triglyceride transfer protein)
- MOGAT3 (monoacylglycerol O-acyltransferase 3)
- PNPLA3 (patatin like domain 3, 1-acylglycerol-3-phosphate O-acyltransferase)
- PNPLA4 (patatin like domain 4, phospholipase and triacylglycerol lipase)
- CEL (carboxyl ester lipase)
- PNLIPRP3 (pancreatic lipase related protein 3)
- PLB1 (phospholipase B1)
- DGAT2 (diacylglycerol O-acyltransferase 2)
- GPAT3 (glycerol-3-phosphate acyltransferase 3)
- PNPLA2 (patatin like domain 2, triacylglycerol lipase)
- CES1 (carboxylesterase 1)
- LIPF (lipase F, gastric type)
- PNLIP (pancreatic lipase)
- APOC2 (apolipoprotein C2)
- LPL (lipoprotein lipase)
- PNLIPRP2 (pancreatic lipase related protein 2 (gene/pseudogene))
- LIPE (lipase E, hormone sensitive type)
- MOGAT1 (monoacylglycerol O-acyltransferase 1)
- MOGAT2 (monoacylglycerol O-acyltransferase 2)
- DGAT1 (diacylglycerol O-acyltransferase 1)
- MGLL (monoglyceride lipase)
- LIPG (lipase G, endothelial type)
- LIPC (lipase C, hepatic type)
- P4HB (prolyl 4-hydroxylase subunit beta)
- PNLIPRP1 (pancreatic lipase related protein 1)

Gene list: TG(18:2(9Z,12Z)/14:0/18:2(9Z,12Z))[iso3]
Link: http://www.hmdb.ca/metabolites/HMDB10470
